Organism: Homo sapiens
Source: Human Reference Atlas ASCT+B tables
Organ: allen brain
References: https://doi.org/10.64898/2025.12.15.694503

Gene markers (3):
- CASZ1 (castor zinc finger 1)
- KIT (KIT proto-oncogene, receptor tyrosine kinase)
- RXFP1 (relaxin family peptide receptor 1)

Cell type: STR D1D2 Hybrid MSN, allen brain
Located in: striatum
